# AGPAT3

Organism: Homo sapiens
Source: miEAA, miRTarBase mature

microRNAs (11):
hsa-miR-24-3p hsa-miR-744-5p hsa-miR-27a-3p hsa-miR-100-5p hsa-miR-27b-3p hsa-miR-4757-5p hsa-miR-6744-3p hsa-miR-149-5p hsa-miR-335-5p hsa-miR-18a-3p hsa-miR-26b-5p
